Organism: Homo sapiens
Source: Harmonizome dataset ENCODE Transcription Factor Binding Site Profiles
Set type: transcription factor binding site profile
Association: gene-transcription factor binding site profile associations by binding of transcription factor near transcription start site of gene in cell line
Measurement: transcription factor DNA-binding by ChIP-seq

Genes (2167):
A2ML1, A4GNT, ABCA17P, ABCA3, ABCA4, ABCB4, ABCC13, ABCG4, ABR, ABTB3, ACADL, ACCSL, ACE, ACHE, ACKR3, ACO1, ACOT11, ACOT4, ACOXL, ACP5, ACP7, ACSF3, ACTA1, ACTL6B, ACTN2,
ACVR1B, ACVR1C, ADA, ADAD1, ADAM11, ADAM22, ADAM23, ADAM28, ADAM30, ADAM5, ADAMTS10, ADAMTS16, ADAMTS17, ADAMTS18, ADAMTS19, ADAMTS20, ADAMTS7, ADAMTS8, ADAMTS9-AS2, ADAMTSL2, ADAMTSL3, ADAP1, ADAP2, ADARB1, ADCY2,
ADD2, ADGRA1, ADGRB3, ADGRD1, ADGRG2, ADGRG3, ADGRG7, ADGRL1, ADGRV1, ADIPOQ, ADM2, ADORA2A-AS1, ADRA1A, ADRA2A, ADRA2C, ADRB1, ADSS1, AFAP1L2, AFDN, AFDN-DT, AFF2, AFM, AGO1, AHNAK2, AHSG,
AHSP, AIM2, AJAP1, AJM1, AK4, AKAIN1, ALDH1A2, ALDH1A3, ALDH3A1, ALDH5A1, ALG1L2, ALK, ALKAL1, ALKAL2, ALMS1P1, ALOX15, ALOX5, ALPK3, ALX1, ALX4, AMER2, AMHR2, AMMECR1, AMOTL2, ANGPT4,
ANK3, ANKRD18A, ANKRD18B, ANKRD18DP, ANKRD20A8P, ANKRD27, ANKRD29, ANKRD34B, ANKRD34C, ANKRD35, ANKRD36BP2, ANKRD40CL, ANKRD55, ANKRD6, ANKS4B, ANO3, ANO9, ANOS1, AOC4P, AOX2P, AP1G2, AP1M2, AP1S1, APBB2, APC2,
APCDD1, APLNR, APLP1, APOA4, APOE, AQP10, AQP12B, AQP3, AQP8, AQP9, ARFIP1, ARHGAP26, ARHGAP27, ARHGAP44, ARHGAP45, ARHGAP6, ARHGAP8, ARHGDIG, ARHGEF3, ARHGEF38, ARHGEF7, ARID3B, ARID3C, ARK2C, ARL5C,
ARMC3, ARMH4, ARMS2, ARNT2, ARRDC1, ART5, ARVCF, ASB13, ASB14, ASB2, ASCL1, ASCL4, ASIC1, ASIC3, ASIC4, ASPG, ASPNAT, ASPRV1, ASTN2, ASXL3, ASZ1, ATAD3C, ATCAY, ATG9B, ATOH1,
ATOH7, ATOH8, ATP13A2, ATP1A3, ATP1B2, ATP2B3, ATP2C1, ATP2C2, ATP6V1C2, ATRNL1, AVP, AVPR1A, AVPR1B, AWAT1, AXIN2, B3GALT5-AS1, B3GAT1, B3GAT2, B3GNT3, B3GNT4, B3GNT6, B3GNT7, B4GALNT2, B4GALNT4, BAALC,
BAALC-AS2, BACE2, BAIAP2L1, BAIAP3, BAMBI, BANF2, BANK1, BARHL1, BATF3, BBOX1, BCL11B, BCL2, BCL2L10, BDH1, BEND4, BEND5, BEST2, BHLHA9, BHLHE22, BHLHE23, BHMT, BICDL1, BIK, BLMH, BLVRB,
BMF, BMP4, BMP8A, BMP8B, BNIP5, BPESC1, BPIFA1, BRINP1, BRSK2, BSN, BSN-DT, BST1, BSX, BTC, C11orf87, C11orf96, C12orf42, C14orf132, C14orf39, C16orf89, C19orf38, C19orf73, C1orf115, C1orf116, C1orf87,
C1QTNF1, C1QTNF4, C20orf202, C22orf31, C2CD4A, C2CD4C, C2orf66, C3orf36, C3orf52, C3orf80, C5AR2, C5orf52, C6orf141, C7orf25, C7orf57, C8orf34, C9orf152, C9orf163, C9orf72, CA13, CA14, CA2, CA4, CA7, CA8,
CA9, CABIN1, CABLES1, CABP1, CABP4, CACHD1, CACNA1A, CACNA1B, CACNA1D, CACNA1E, CACNA1H, CACNA2D2, CACNB2, CACNB4, CACNG2, CACNG7, CACNG8, CADM1, CADM2, CADM4, CADPS, CALHM6, CALY, CAMK1D, CAMK2N1,
CAMK2N2, CAMP, CAMSAP3, CAPN6, CAPSL, CARD14, CARMIL3, CARNS1, CASC15, CASKIN1, CBLN2, CBS, CBX6, CCDC102A, CCDC110, CCDC136, CCDC166, CCDC178, CCDC180, CCDC184, CCDC186, CCDC3, CCDC70, CCDC73, CCDC85A,
CCDC88C, CCIN, CCKAR, CCL11, CCL16, CCL18, CCL22, CCL5, CCNA1, CCND3, CCNE1, CCNI2, CCR4, CCR8, CCR9, CCSER1, CD14, CD177, CD1D, CD22, CD24, CD34, CD3E, CD3G, CD4,
CD40LG, CD69, CD79A, CD80, CD8A, CD8B, CDC27, CDC42EP5, CDH1, CDH20, CDH22, CDH23, CDH3, CDH6, CDHR1, CDHR3, CDHR4, CDO1, CDRT4, CDS1, CDX4, CEACAM6, CECR7, CELA3B, CELF4,
CELSR1, CELSR2, CELSR3, CENPW, CEP170B, CERS1, CERS4, CES1, CES3, CFAP144P1, CFAP161, CFAP210, CFAP276, CFAP58, CFAP73, CFAP74, CFAP91, CFI, CFTR, CGB7, CGN, CGNL1, CH25H, CHAD, CHAT,
CHCHD7, CHD5, CHD6, CHI3L1, CHL1, CHMP4C, CHN2, CHP2, CHRDL1, CHRM2, CHRNA3, CHRNA5, CHRNA7, CHRNB1, CHRNB2, CHST13, CHST6, CHST8, CHSY3, CIB2, CIB3, CILP, CIMAP1A, CISH, CIZ1,
CKB, CKM, CLC, CLDN3, CLDN5, CLDN7, CLDN9, CLDND2, CLEC12B, CLEC1A, CLEC4GP1, CLECL1, CLK3, CLPSL1, CLPSL2, CLRN1, CLRN1-AS1, CLRN2, CLSTN2, CLSTN3, CLUHP3, CLUL1, CLVS2, CMKLR1, CMKLR2,
CMPK2, CMTM5, CMTM8, CNBD2, CNDP1, CNFN, CNIH3, CNKSR2, CNMD, CNNM1, CNPY1, CNR1, CNTFR, CNTN1, CNTN2, CNTN4, CNTN5, COBL, COCH, COL19A1, COL21A1, COL23A1, COL25A1, COL26A1, COL4A3,
COL4A4, COL4A5, COL4A6, COL5A3, COL6A5, COL6A6, COL9A2, COL9A3, COLEC12, COMP, CORO2A, COX4I2, COX6B2, COX6C, COX7A2L, COXFA4L2, CPA2, CPA3, CPAMD8, CPE, CPLX2, CPLX3, CPNE5, CPNE6, CPVL,
CR1, CR2, CRB3, CRCT1, CREB3L3, CREG2, CRHBP, CRIP1, CROCC, CRX, CRYAB, CRYGD, CSF1, CSF3R, CSGALNACT1, CSMD1, CSRP3, CST6, CST9, CTNNA3, CTNND2, CTPS2, CTSL3P, CTSV, CTXN2,
CUX2, CX3CL1, CXCL1, CXCL16, CXCL17, CXCL9, CXCR1, CXCR2, CXCR4, CYFIP2, CYGB, CYP17A1, CYP1B1, CYP24A1, CYP2A6, CYP2B7P, CYP2E1, CYP2F1, CYP2G1P, CYP39A1, CYP3A7, CYP4F22, CYP7B1, CYRIA, CYS1,
CYSLTR2, DAB1, DACH1, DACH2, DAPK2, DBNDD1, DBX1, DBX2, DCC, DCLK1, DCLK3, DCST1, DCST2, DCTN2, DDX52, DEFB123, DEFB135, DEGS2, DEPTOR, DES, DEUP1, DGCR5, DGKI, DGKK, DGKZ,
DHDH, DHH, DIO3, DIPK1C, DIRAS1, DIRAS2, DIRC3, DKFZP434J0226, DKK2, DLG3, DLG5, DLGAP1, DLK2, DLL3, DMRT1, DMRT3, DNAAF6, DNAH10, DNAH11, DNAH2, DNAH6, DNAI2, DNAJC5G, DNAJC6, DNASE1L3,
DNER, DNM1, DNM3, DOC2A, DOC2B, DOC2GP, DOCK3, DOCK8, DOCK8-AS1, DOK6, DPM3, DPY19L2P4, DPYSL4, DRAXIN, DRC12, DRC2, DRD2, DRD4, DRGX, DSC3, DSCR8, DSG2, DSP, DTNA, DUOX1,
DUOX2, DUOXA1, DUOXA2, DUSP15, DUSP26, DUSP9, DYDC1, DYDC2, DYNC1I1, DYRK4, E2F8, EAF2, EBF2, EBF3, EBF4, EBI3, EDARADD, EDIL3, EEF1A2, EEF1DP3, EFCC1, EFHB, EFHD1, EFNA2, EFNA5,
EFNB3, EGFEM1P, EGFL6, EGLN3, EGOT, EIF4E1B, ELAPOR1, ELAPOR2, ELAVL2, ELAVL3, ELMO1, ELMOD1, ELOVL2, ELOVL3, ELOVL4, ELOVL7, ELSPBP1, EMBP1, EMILIN3, EN2, ENDOV, ENO4, ENPP4, ENPP5, ENPP6,
ENTHD1, ENTPD2, ENTPD3, ENTREP2, EOMES, EPB41L1, EPB41L4A, EPCAM, EPDR1, EPHA3, EPHA4, EPHA5, EPHA6, EPHA7, EPHB3, EPHB6, EPHX3, EPO, EPPK1, EPS8L1, EPX, ERAS, ERC2, ERICH1, ERICH3,
ERO1B, ESRRG, ESX1, ESYT3, ETNPPL, ETS1, EXOC3L2, EXPH5, EYA2, EYA4, F11R, F13A1, F5, F8, FA2H, FAAH, FABP12, FABP7, FADS6, FAIM2, FAM110C, FAM117A, FAM120A2P, FAM163B, FAM167A-AS1,
FAM169A, FAM169BP, FAM170B, FAM171A1, FAM171A2, FAM178B, FAM201A, FAM20A, FAM222A, FAM238C, FAM78A, FAM78B, FAM81A, FANCE, FANCI, FANK1, FARP1, FAXC, FBLIM1, FBLL1, FBN2, FBN3, FBP1, FBXL16, FBXL21P,
FBXL8, FBXO21, FBXO32, FBXO39, FBXO40, FCAMR, FCGR1CP, FCHO1, FCN2, FERD3L, FEZF2, FFAR2, FFAR3, FGD3, FGF10, FGF11, FGF20, FGF23, FGF9, FGFBP1, FGFBP2, FGFR2, FGFR3, FGFR4, FHAD1,
FHDC1, FHIT, FIBCD1, FLJ22184, FLJ36777, FLJ40194, FLJ44511, FLRT2, FLT1, FLT3, FLT4, FMN2, FMO6P, FNBP1L, FNDC4, FNDC5, FNDC9, FOXA2, FOXA3, FOXD4, FOXD4L1, FOXE3, FOXI2, FOXI3, FOXN4,
FOXP2, FOXQ1, FOXS1, FRAT2, FREM1, FREM2, FREM3, FRG1BP, FRMD3, FRMD4A, FRMD4B, FRMD7, FRMPD2, FRRS1L, FSTL4, FUCA1, FUT3, FUT6, FXYD3, FZD10, G0S2, G6PC1, GAB3, GABARAPL3, GABRA2,
GABRA5, GABRB1, GABRB2, GABRB3, GABRQ, GAD2, GADD45G, GAL, GAL3ST1, GAL3ST2, GAL3ST3, GALNT12, GALNT3, GALNT9, GALP, GALR1, GALR3, GAP43, GAPDHS, GAPT, GAREM1, GAREM2, GAS2, GAS7, GASK1A,
GAST, GATA1, GATM, GBX2, GCGR, GCKR, GCM2, GCOM1, GDAP1L1, GDF1, GDF15, GDF2, GFPT2, GFRA1, GFRA2, GGT6, GHR, GHSR, GIMAP8, GINS2, GIPC2, GIPC3, GIPR, GJA3, GJA8,
GJB2, GJB3, GJC3, GJD4, GLB1L2, GLB1L3, GLDC, GLS2, GLYAT, GNAO1, GNAO1-AS1, GNAZ, GNG13, GNG4, GNG7, GOLGA7B, GOLM1, GOLT1A, GOT1, GOT1L1, GPAT3, GPC2, GPC3, GPC4, GPC5,
GPM6A, GPM6B, GPR119, GPR149, GPR15, GPR156, GPR158, GPR160, GPR162, GPR179, GPR37, GPR37L1, GPR50, GPR62, GPR63, GPR83, GPR88, GPRC5B, GPRC5C, GPX5, GREB1, GREB1L, GREM1, GRHL1, GRIA2,
GRIA3, GRIA4, GRID1, GRID2, GRIK1, GRIK2, GRIK3, GRIK5, GRIN1, GRIN2A, GRIN2B, GRIN2D, GRIN3A, GRIN3B, GRK3, GRM1, GRM2, GRM3, GRM8, GRTP1, GRWD1, GSC, GSC2, GSDMA, GSPT1,
GSTA7P, GSTM3, GUCY1A1, GUCY1A2, GUCY1B2, GUCY2D, GUCY2EP, GUCY2F, GYG2, GYS2, H1-7, H3C6, HAMP, HAND1, HAP1, HAPLN3, HAPLN4, HAS3, HBA1, HBA2, HBM, HBQ1, HCAR1, HCK, HCN1,
HCN2, HCN3, HCRTR1, HCRTR2, HDAC5, HECW1, HEPACAM, HERC5, HES3, HEY2, HHEX, HHIP, HID1, HIF3A, HIPK4, HJV, HK1, HLA-DQA1, HLA-L, HMCN1, HMGB3P1, HNF1A-AS1, HNF4A, HNRNPA3P1, HOMER1,
HOMER2, HOOK1, HOPX, HOXA3, HOXD8, HPGD, HPR, HPSE, HPSE2, HRC, HRH2, HRH3, HS3ST1, HS3ST2, HS3ST4, HS3ST6, HSD11B1L, HSF4, HSPA2, HSPA4L, HSPA6, HSPB2, HSPB2-C11orf52, HTR1B, HTR1E,
HTR2C, HTR3B, HTR3C, HTR5A, HTR7, HUNK, HVCN1, ICA1, ICAM1, ICAM5, IFITM5, IFNA14, IFNA16, IFNA2, IFNA22P, IFNA5, IFNB1, IFNG, IFNLR1, IFNW1, IGDCC3, IGF2-AS, IGF2BP3, IGFBP3, IGFL2,
IGFL4, IGSF1, IGSF10, IGSF21, IL12B, IL12RB2, IL17A, IL17C, IL17REL, IL1RAPL1, IL1RAPL2, IL21, IL21R, IL22, IL23R, IL27RA, IL31, IL36G, IL37, IL6R, ILDR1, INA, INHA, INKA1, INPP4B,
INPP5J, INSL4, INSL5, INSM1, INSM2, INTS4P1, IQCB1, IQCF5, IQGAP2, IQGAP3, IRF6, IRGC, IRX1, IRX3, ISL1, ISLR2, ISM2, ITGA9, ITGAL, ITGAM, ITGB4, ITIH5, ITM2B, ITPKA, ITPRIPL1,
IZUMO1, JADE3, JAG2, JAK1, JAKMIP1, JAKMIP2, JHY, JPH1, JUP, KAAG1, KANK1, KANK3, KANK4, KATNAL2, KAZN, KBTBD11, KCNA1, KCNA2, KCNA3, KCNAB1, KCNB2, KCNC2, KCNC3, KCND2, KCND3,
KCNG3, KCNH1, KCNH8, KCNIP4, KCNIP4-IT1, KCNJ15, KCNJ4, KCNJ6, KCNK13, KCNK17, KCNK6, KCNK9, KCNMB1, KCNMB4, KCNN1, KCNN2, KCNQ3, KCNS3, KCTD14, KCTD19, KCTD8, KDELR1, KDF1, KDR, KIAA1549,
KIF19, KIF25, KIF26A, KIF5A, KIF5C, KIRREL2, KISS1R, KIT, KLC3, KLF1, KLF5, KLHDC8A, KLHL14, KLHL26, KLHL32, KLK10, KLK2, KLK4, KMO, KNCN, KNDC1, KPLCE, KRABD1, KRAS, KREMEN2,
KRT18, KRT18P55, KRT20, KRT222, KRT28, KRT35, KRT38, KRT6B, KRT7, KRT76, KRTAP10-2, KRTAP10-4, KRTAP10-6, KRTAP16-1, KRTAP4-1, KRTAP5-2, KRTAP5-3, KRTAP5-5, KRTAP9-1, KSR2, L1CAM, L3MBTL1, L3MBTL2, L3MBTL4, LAMA1,
LAMA3, LAX1, LBX1, LCE1B, LCE2C, LCE6A, LCN15, LCNL1, LDLRAD2, LDLRAD4, LFNG, LGALS12, LGALS16, LGALS2, LGI2, LGI4, LGR4, LGR6, LHFPL3, LHX1, LHX5, LHX9, LILRB2, LILRB5, LIMCH1,
LIN28B, LINC00028, LINC00029, LINC00158, LINC00163, LINC00242, LINC00273, LINC01548, LINC01549, LINC01558, LINC01621, LINC02381, LINC03040, LINGO1, LINGO3, LITAF, LKAAEAR1, LLGL2, LMNTD2, LMOD3, LMTK1, LOC100128531, LOC100129534, LOC100130093, LOC100130238,
LOC100130298, LOC100131289, LOC100132781, LOC100132891, LOC100192426, LOC100271832, LOC100294362, LOC100500773, LOC100506388, LOC100507389, LOC100507443, LOC143188, LOC148709, LOC200726, LOC253573, LOC283038, LOC283710, LOC283731, LOC283856, LOC284395, LOC284648, LOC285484, LOC285768, LOC286189, LOC286359,
LOC339166, LOC339593, LOC340113, LOC389332, LOC407835, LOC494141, LOC643923, LOC653486, LOC728739, LOC729911, LOC729966, LOC90246, LONRF2, LONRF3, LORICRIN, LPAR3, LPL, LRAT, LRATD1, LRATD2, LRFN5, LRGUK, LRIT2, LRP1B, LRP2,
LRP3, LRPAP1, LRRC10B, LRRC14B, LRRC18, LRRC25, LRRC31, LRRC32, LRRC36, LRRC37A5P, LRRC37BP1, LRRC43, LRRC4B, LRRFIP1, LRRN1, LRRN4, LRRTM1, LSR, LTK, LUZP2, LVRN, LY6H, LY75, LY75-CD302, LYN,
LYPD6, LYRM9, LYSMD2, LYZL6, LZTS3, MAB21L1, MACF1, MAD2L2, MADCAM1, MAGEB1, MAGEB10, MAK, MAL2, MAN2B2, MAP3K15, MAP3K21, MAP6, MAP7, MAP7D2, MAPK11, MAPK4, MAPK8IP2, MAPKAPK2, MAPKAPK3, MAPRE2,
MARCHF11, MARCHF9, MARCKSL1, MARVELD3, MAST1, MAST3, MAST4, MATK, MATN3, MBIP, MBNL3, MBOAT4, MBP, MC4R, MCAM, MCC, MCEMP1, MCHR1, MDGA2, MECOM, MEGF11, MEGF6, MEIOB, MEIOC, MEOX2,
MESP1, METRNL, METTL24, MFAP3L, MFAP5, MFSD2B, MFSD6, MFSD6L, MGA, MGC16275, MGC27382, MGC45800, MICAL3, MICOS13, MICU2, MINAR1, MIOX, MIP, MIR106A, MIR1179, MIR1208, MIR122, MIR124-1, MIR1260A, MIR1468,
MIR148A, MIR17HG, MIR184, MIR18B, MIR190B, MIR1915HG, MIR196A1, MIR19B2, MIR203A, MIR203B, MIR20B, MIR2110, MIR3141, MIR3150A, MIR3150B, MIR3189, MIR3197, MIR320B1, MIR3529, MIR3591, MIR363, MIR3648-1, MIR3663, MIR3665, MIR3687-1,
MIR378F, MIR3945, MIR4252, MIR4273, MIR4281, MIR4285, MIR4302, MIR4321, MIR4324, MIR4422, MIR4443, MIR4446, MIR4488, MIR4518, MIR4526, MIR4533, MIR4634, MIR4666A, MIR4713, MIR4717, MIR4752, MIR4787, MIR4792, MIR504, MIR551A,
MIR556, MIR575, MIR577, MIR596, MIR642B, MIR663A, MIR7-2, MIR802, MIR92A2, MIXL1, MKX, MLANA, MLC1, MLLT10P1, MLNR, MLXIPL, MMD2, MMP11, MMP23B, MMP24, MMP9, MOB3B, MOB3C, MOGAT1, MOGAT3,
MOS, MPPED2, MRAP2, MRO, MRPL23-AS1, MSC, MSI2, MSMB, MST1L, MST1P2, MSX2P1, MT4, MTLN, MTNR1A, MTNR1B, MTUS1, MUC20, MYBPC2, MYCN, MYCNOS, MYH7, MYLK3, MYLK4, MYO1F, MYO1H,
MYOCD, MYOM1, MYORG, MYOZ1, MYOZ3, MYRF, MYRF-AS1, MYRIP, MYZAP, N4BP3, NAALADL1, NAE1, NALF1, NALF2, NANOG, NANOS2, NAT1, NBPF1, NCAM1, NCAM2, NCAN, NCCRP1, NCF4, NDNF, NDST3,
NEBL, NECAB2, NEFH, NEFM, NEIL1, NELL1, NETO1, NEURL1, NEUROG2, NEUROG3, NEXMIF, NFAM1, NFATC2, NGB, NHEG1, NHERF4, NHSL2, NINJ2, NIPAL4, NKAIN2, NKAIN3, NKAPL, NKPD1, NKX1-2, NKX2-2,
NKX2-3, NKX6-1, NKX6-2, NLGN1, NLRC4, NLRP6, NMNAT3, NMRK2, NMU, NMUR1, NOC3L, NODAL, NOL4, NOPCHAP1, NOS1, NOSTRIN, NOTCH3, NOTO, NOTUM, NOVA1, NOVA2, NOX1, NOXO1, NPAS1, NPAS4,
NPBWR1, NPBWR2, NPFFR2, NPHS1, NPHS2, NPL, NPM2, NPNT, NPR1, NPTX2, NPTXR, NPW, NPY, NPY1R, NPY2R, NPY5R, NR0B1, NR0B2, NR1I3, NR2E3, NRCAM, NRG1, NRG3, NRIP2, NRIP3,
NRL, NRROS, NRTN, NSUN7, NT5DC1, NTF3, NTM, NTN1, NTN4, NTRK2, NTRK3, NUDT16L2P, NUP210, NUP62CL, NWD2, NXPH1, NXPH2, OAT, OBP2B, OBSCN, OBSL1, OCLN, ODAD2, ODF4, OLFM1,
OLFM2, OLFML2A, OLIG2, OOEP, OPRK1, OPRL1, OR10A3, OR10G3, OR13H1, OR1K1, OR2F1, OR2K2, OR2V2, OR4D1, OR4D2, OR4F15, OR4F6, OR51G2, OR5AU1, OR5K2, OR8B8, OR8S1, ORM2, OTOP1, P2RX2,
P2RX5, P2RX5-TAX1BP3, P2RY1, PACSIN1, PACSIN3, PAGE4, PAK5, PALD1, PALM, PALM3, PANX2, PAPLN, PAQR9, PARD6B, PASD1, PATE1, PATL2, PAX6-AS1, PAXX, PBXIP1, PCARE, PCDH10, PCDH17, PCDH19, PCDH20,
PCDH8, PCDHAC1, PCDHGA3, PCDHGA5, PCDHGB1, PCDHGB2, PCDHGB3, PCDHGB4, PCLO, PCOLCE2, PCP4L1, PCSK1, PCSK1N, PCSK2, PCSK4, PCYT1B, PDCL2, PDE10A, PDE1C, PDE3A, PDE4B, PDE9A, PDGFRL, PDIA2, PDLIM2,
PDPN, PDZRN4, PEAK3, PELI1, PENK, PEX5L, PF4V1, PFKFB1, PFKFB2, PGA3, PGA5, PGAM2, PGC, PGCKA1, PGGHG, PGR, PHACTR1, PHACTR3, PHF21B, PHGR1, PHOSPHO2, PHOSPHO2-KLHL23, PHOX2A, PHYHIP, PHYHIPL,
PI15, PIANP, PIEZO2, PIK3AP1, PIK3C2B, PIK3CD, PIK3R5, PIP5K1B, PIPOX, PITX2, PKD1L2, PKDCC, PKHD1L1, PKP2, PLA2G2D, PLA2G3, PLA2G7, PLA2R1, PLAAT5, PLAG1, PLAGL1, PLCD4, PLCE1, PLCG2, PLCXD3,
PLD5, PLEKHA7, PLEKHG1, PLEKHG6, PLEKHG7, PLIN5, PLK5, PLP1, PLPP2, PLPP4, PLPPR1, PLPPR4, PLS1, PLS3, PLXDC1, PLXDC2, PLXNA2, PLXNA4, PMP22, PNMA3, PNMT, PODN, PODXL2, POM121L2, PON1,
PON3, POU3F2, POU3F4, POU4F1, POU4F2, POU4F3, POU6F2, PPARG, PPEF2, PPFIA1, PPFIA2, PPFIA3, PPL, PPM1E, PPM1J, PPM1L, PPP1R14A, PPP1R14D, PPP1R16B, PPP1R26, PPP1R36, PPP1R9A, PPP2R2C, PPY2P, PRDM12,
PRDM14, PRDM16, PREX2, PRG2, PRIMA1, PRKACG, PRKCB, PRKCG, PRKCH, PRKCZ, PRM1, PRM2, PRNT, PROB1, PRODH, PROK2, PROKR2, PROM1, PROP1, PROX1, PRPH, PRR15, PRR15L, PRR18, PRR35,
PRR5, PRR5-ARHGAP8, PRR7, PRRG4, PRSS21, PRSS22, PRSS33, PRSS36, PRSS8, PRTG, PRTN3, PRUNE2, PSKH2, PSMB11, PSMD11, PSMG4, PSTPIP1, PTCHD1, PTCHD4, PTGDR, PTGDS, PTGER3, PTGER4, PTGIS, PTH,
PTH2R, PTHLH, PTPN7, PTPRD, PTPRE, PTPRN, PTPRN2, PTPRR, PTPRS, PTPRT, PTPRU, PTPRVP, PTPRZ1, PURG, PVALEF, PYDC1, PYY2, QRFPR, R3HCC1, RAB15, RAB19, RAB20, RAB27B, RAB39A, RAB3C,
RAB3IP, RAB40B, RAB9B, RAD21L1, RADX, RAE1, RAG1, RALB, RALGAPB, RAMP1, RAMP2, RAMP3, RAPGEF5, RARRES2, RASAL3, RASD2, RASEF, RASGEF1B, RASGEF1C, RASGRF1, RASGRP4, RASIP1, RASL10A, RASL11B, RASL12,
RASSF2, RASSF5, RASSF6, RASSF7, RBBP8NL, RBM20, RBM46, RBM47, RBP4, RBP5, RBP7, RBPMS2, RCAN2, RD3, RDH13, RDH8, REC114, REEP5, REEP6, RELN, REM2, REPS2, RESP18, REST, RET,
RETN, RETREG1, RFPL1, RFPL1S, RFPL2, RFX6, RGCC, RGS11, RGS14, RGS19, RGS6, RGS7BP, RGS9, RGS9BP, RHBDL3, RHOBTB1, RHOV, RIMKLA, RIMS1, RIMS4, RIOX1, RIPOR2, RIPPLY2, RIPPLY3, RLN3,
RNASE2, RNASE3, RND2, RNF125, RNF126P1, RNF150, RNF157, RNF180, RNF222, RNF39, ROBO2, ROBO3, ROCK1P1, ROPN1, ROPN1B, ROR1, ROR2, RORB, RPE65, RPGRIP1, RPL31P11, RPRM, RPRML, RPS6KA2, RRAGD,
RSAD2, RSPO2, RSPO3, RTBDN, RTKN, RTN1, RTN2, RTN4RL2, RTP1, RUBCNL, RUNDC3A, RYR1, RYR2, RYR3, S100A7, S1PR5, SAA2, SAA2-SAA4, SACK1B, SACK1C, SACK1F, SALL2, SALL3, SALL4, SAMD11,
SAMD15, SAMD5, SASH3, SAXO1, SBK1, SBSPON, SCAMP5, SCARA3, SCARA5, SCD5, SCG3, SCGB1C1, SCGB1D1, SCGB2A1, SCGB3A1, SCIN, SCN3B, SCN5A, SCNN1G, SCRT1, SCTR, SCUBE1, SDK1, SDK2, SEC14L4,
SEC16A, SEL1L3, SELENOV, SEMA3F, SEMA6A, SEMA6C, SEMG1, SEPTIN4, SEPTIN5, SERPINA6, SERPINB11, SERPINB13, SERPINC1, SERPING1, SERTAD4, SERTAD4-AS1, SESN3, SEZ6L, SEZ6L2, SFMBT1, SFMBT2, SFRP4, SFRP5, SFTA3, SGCZ,
SGPP2, SH2D3A, SH3BGRL2, SH3BP2, SH3GL2, SH3GL3, SHC2, SHCBP1L, SHD, SHISA2, SHISA3, SHISA7, SHISA8, SHISA9, SHISAL2B, SHROOM2, SHROOM4, SIGIRR, SIKE1, SINHCAF, SIRPB1, SIRPB2, SIRPD, SIRPG, SIX1,
SIX6, SLA, SLAIN1, SLC10A4, SLC11A1, SLC12A8, SLC15A1, SLC16A11, SLC16A12, SLC16A14, SLC17A6, SLC17A8, SLC18A3, SLC19A1, SLC1A2, SLC22A23, SLC22A3, SLC23A2, SLC24A2, SLC24A3, SLC25A18, SLC25A27, SLC25A47, SLC26A3, SLC26A4,
SLC26A5, SLC27A2, SLC28A1, SLC29A2, SLC29A3, SLC29A4, SLC2A14, SLC2A8, SLC34A1, SLC34A3, SLC35F1, SLC36A2, SLC38A1, SLC38A5, SLC40A1, SLC43A2, SLC44A2, SLC44A3, SLC45A3, SLC49A3, SLC4A10, SLC4A11, SLC4A3, SLC51A, SLC5A1,
SLC5A2, SLC5A5, SLC5A8, SLC6A11, SLC6A15, SLC6A2, SLC6A3, SLC6A7, SLC7A10, SLC7A14, SLC7A3, SLC7A8, SLC8A2, SLC8A3, SLC9A2, SLC9A7P1, SLC9C2, SLCO2A1, SLCO4A1, SLCO5A1, SLITRK1, SLITRK2, SLITRK3, SLITRK5, SMAP2,
SMARCA1, SMARCD3, SMIM10L2B, SMIM24, SMOC2, SPATA31H1, SPATA31J1, SPATA46, TAFA2, TAFA5, TLCD3B, TMEM121B, TMEM132E-DT, TMEM272, TMEM277P, TRMT9B, TSPOAP1

Gene set: H3K27me3_fibroblast of lung_hg19_1
